Golgi medial cisterna membrane
Macaca mulatta, Gene Ontology annotations

The lipid bilayer surrounding any of the thin, flattened compartments that form the medial portion of the Golgi complex.

Identifier: GO:1990675
Synonyms: Golgi apparatus medial cisterna membrane; medial-Golgi cisterna membrane
Parent terms: is a Golgi cisterna membrane; part of Golgi medial cisterna
Aspect: cellular component
Evidence codes: IEA electronic annotation

Genes annotated directly (1):
- ST3GAL1 (ST3 beta-galactoside alpha-2,3-sialyltransferase 1): located in, IEA
